# hypogonadotropic hypogonadism 13 with or without anosmia

Organism: Homo sapiens
Source: Rat Genome Database disease ontology annotations
Evidence codes: IAGP association of genotype and phenotype; ISS sequence or structural similarity

A hypogonadotropic hypogonadism that has material basis in homozygous mutation in the KISS1 gene on chromosome 1q32.

Genes annotated directly (1):
- KISS1 (KiSS-1 metastasis suppressor): IAGP from ClinVar; IAGP from OMIM; IAGP from ClinVar PMID:24033266; 3 more

Identifier: DOID:0090073
Synonyms: HH13; KISS1-RELATED CONDITION
Parent terms: is a autosomal recessive disease; is a hypogonadotropic hypogonadism; is a Olfaction Disorders
